# chr19 2234062 2250718

Organism: Homo sapiens
Source: miEAA, miRBase Cluster precursor

microRNAs (3):
- hsa-mir-1227
- hsa-mir-4321
- hsa-mir-6789
